# PANC0213 PANCREAS

Organism: Homo sapiens
Source: Enrichr library Cancer Cell Line Encyclopedia
Set type: genes highly expressed in a cancer cell line relative to other lines
Resource: https://portals.broadinstitute.org/ccle/home

Genes (119):
- TLR5 (toll like receptor 5)
- SPRR1B (small proline rich protein 1B)
- HLCS (holocarboxylase synthetase)
- COL22A1 (collagen type XXII alpha 1 chain)
- ZBTB43 (zinc finger and BTB domain containing 43)
- LOC201651
- IL33R (interleukin 33 receptor)
- LRRN1 (leucine rich repeat neuronal 1)
- UBD (ubiquitin like modifier D)
- RHCG (Rh family C glycoprotein)
- TRAF1 (TNF receptor associated factor 1)
- H1-6 (H1.6 linker histone, cluster member)
- ATG9B (autophagy related 9B)
- CFTR (CF transmembrane conductance regulator)
- LOC100506459
- SLC2A6 (solute carrier family 2 member 6)
- RGL3 (ral guanine nucleotide dissociation stimulator like 3)
- TMEM217 (transmembrane protein 217)
- SLC37A2 (solute carrier family 37 member 2)
- LCAT (lecithin-cholesterol acyltransferase)
- TAPBP (TAP binding protein)
- HYAL3 (hyaluronidase 3)
- LOC100505912 (uncharacterized LOC100505912)
- GARIN5A (golgi associated RAB2 interactor 5A)
- XDH (xanthine dehydrogenase)
- TMEM132A (transmembrane protein 132A)
- MMP12 (matrix metallopeptidase 12)
- LOC554206
- WNT7A (Wnt family member 7A)
- PPP4R1L (protein phosphatase 4 regulatory subunit 1 like (pseudogene))
- RNF207 (ring finger protein 207)
- MAN1B1 (mannosidase alpha class 1B member 1)
- NOD2 (nucleotide binding oligomerization domain containing 2)
- CHST6 (carbohydrate sulfotransferase 6)
- PLXNA3 (plexin A3)
- WFDC3 (WAP four-disulfide core domain 3)
- COX6B2 (cytochrome c oxidase subunit 6B2)
- CXCL5 (C-X-C motif chemokine ligand 5)
- ALS2CL (ALS2 C-terminal like)
- CSF2 (colony stimulating factor 2)
- HBEGF (heparin binding EGF like growth factor)
- C1QTNF1 (C1q and TNF related 1)
- MORC3 (MORC family CW-type zinc finger 3)
- DLG1 (discs large MAGUK scaffold protein 1)
- LOC339874
- PTAFR (platelet activating factor receptor)
- SLC22A13 (solute carrier family 22 member 13)
- STRA6 (signaling receptor and transporter of retinol STRA6)
- ABCC10 (ATP binding cassette subfamily C member 10)
- FBXL8 (F-box and leucine rich repeat protein 8)
- SERPINB7 (serpin family B member 7)
- TNFAIP6 (TNF alpha induced protein 6)
- MMP28 (matrix metallopeptidase 28)
- PIGP (phosphatidylinositol glycan anchor biosynthesis class P)
- SLC28A3 (solute carrier family 28 member 3)
- B4GALT1 (beta-1,4-galactosyltransferase 1)
- CDCP1 (CUB domain containing protein 1)
- IL6 (interleukin 6)
- ARSD (arylsulfatase D)
- SPTBN1 (spectrin beta, non-erythrocytic 1)
- SLC24A2 (solute carrier family 24 member 2)
- TCN1 (transcobalamin 1)
- MACF1 (microtubule actin crosslinking factor 1)
- LSMEM1 (leucine rich single-pass membrane protein 1)
- GARIN1A (golgi associated RAB2 interactor 1A)
- ADAMTS9 (ADAM metallopeptidase with thrombospondin type 1 motif 9)
- IL1A (interleukin 1 alpha)
- MAST4 (microtubule associated serine/threonine kinase family member 4)
- LOC541472
- ZMIZ2 (zinc finger MIZ-type containing 2)
- SPRR2A (small proline rich protein 2A)
- DNAH17 (dynein axonemal heavy chain 17)
- LRCH3 (leucine rich repeats and calponin homology domain containing 3)
- SERPINB4 (serpin family B member 4)
- PGLYRP4 (peptidoglycan recognition protein 4)
- COL4A6 (collagen type IV alpha 6 chain)
- CLSTN1 (calsyntenin 1)
- PLA2G4C (phospholipase A2 group IVC)
- TMPRSS11E (transmembrane serine protease 11E)
- RNASE7 (ribonuclease A family member 7)
- SLC35E1 (solute carrier family 35 member E1)
- GPR107 (G protein-coupled receptor 107)
- SBNO2 (strawberry notch homolog 2)
- H6PD (hexose-6-phosphate dehydrogenase/glucose 1-dehydrogenase)
- LOC100505668
- IL23A (interleukin 23 subunit alpha)
- IRAK2 (interleukin 1 receptor associated kinase 2)
- PHKG2 (phosphorylase kinase catalytic subunit gamma 2)
- ARL14 (ARF like GTPase 14)
- FUT3 (fucosyltransferase 3 (Lewis blood group))
- VNN1 (vanin 1)
- GZMB (granzyme B)
- VWA1 (von Willebrand factor A domain containing 1)
- ST20 (suppressor of tumorigenicity 20)
- SLC9A8 (solute carrier family 9 member A8)
- FAM131A (family with sequence similarity 131 member A)
- SIN3B (SIN3 transcription regulator family member B)
- LOC100506431 (B2 RNA)
- OLR1 (oxidized low density lipoprotein receptor 1)
- KLHDC7B (kelch domain containing 7B)
- ABCA12 (ATP binding cassette subfamily A member 12)
- DTX2 (deltex E3 ubiquitin ligase 2)
- SPRR1A (small proline rich protein 1A)
- SEZ6L2 (seizure related 6 homolog like 2)
- SLC27A4 (solute carrier family 27 member 4)
- CCL20 (C-C motif chemokine ligand 20)
- PPP2R5B (protein phosphatase 2 regulatory subunit B'beta)
- ENTREP1 (endosomal transmembrane epsin interactor 1)
- AADAC (arylacetamide deacetylase)
- PRSS22 (serine protease 22)
- PDGFB (platelet derived growth factor subunit B)
- IL36G (interleukin 36 gamma)
- TNFAIP2 (TNF alpha induced protein 2)
- CXCL3 (C-X-C motif chemokine ligand 3)
- CWH43 (cell wall biogenesis 43 C-terminal homolog)
- TMEM51-AS1 (TMEM51 antisense RNA 1)
- CYMP (chymosin, pseudogene)
- SLC38A7 (solute carrier family 38 member 7)
- PLXNA1 (plexin A1)
